Organism: Canis lupus familiaris
Source: miRDB v6.0
Method: targets predicted by MirTarget, scored from 50 to 100; a score above 80 is most likely real

Predicted targets, score 80 to 90 (83):
- ADM (adrenomedullin)
- ARFIP1 (ADP ribosylation factor interacting protein 1)
- ARHGAP5 (Rho GTPase activating protein 5)
- ARHGAP6 (Rho GTPase activating protein 6)
- BRWD3 (bromodomain and WD repeat domain containing 3)
- C31H21orf91 (chromosome 31 C21orf91 homolog)
- C34H3orf70 (chromosome 34 C3orf70 homolog)
- CCDC175 (coiled-coil domain containing 175)
- CHORDC1 (cysteine and histidine rich domain containing 1)
- COL6A6 (collagen type VI alpha 6 chain)
- CTSV (cathepsin V)
- DCLK1 (doublecortin like kinase 1)
- DGKE (diacylglycerol kinase epsilon)
- DNAJC12 (DnaJ heat shock protein family (Hsp40) member C12)
- ERG (ETS transcription factor ERG)
- ESF1 (ESF1 nucleolar pre-rRNA processing protein homolog)
- FMR1 (Fragile X messenger ribonucleoprotein 1)
- GLIS3 (GLIS family zinc finger 3)
- GON7 (GON7 subunit of KEOPS complex)
- GRHL3 (grainyhead like transcription factor 3)
- HIVEP1 (HIVEP zinc finger 1)
- HMGB1 (high mobility group box 1)
- IGF2BP3 (insulin like growth factor 2 mRNA binding protein 3)
- IPO7 (importin 7)
- ITIH2 (inter-alpha-trypsin inhibitor heavy chain 2)
- KDM6A (lysine demethylase 6A)
- KLHL1 (kelch like family member 1)
- LIPC (lipase C, hepatic type)
- LNPEP (leucyl and cystinyl aminopeptidase)
- LNX2 (ligand of numb-protein X 2)
- LSAMP (limbic system associated membrane protein)
- LYSMD3 (LysM domain containing 3)
- MAB21L1 (mab-21 like 1)
- MID2 (midline 2)
- MOB1B (MOB kinase activator 1B)
- MTRF1L (mitochondrial translation release factor 1 like)
- NAP1L1 (nucleosome assembly protein 1 like 1)
- NDFIP2 (Nedd4 family interacting protein 2)
- NEXMIF (neurite extension and migration factor)
- NHLH2 (nescient helix-loop-helix 2)
- NUMB (NUMB endocytic adaptor protein)
- NXPE3 (neurexophilin and PC-esterase domain family member 3)
- OTX2 (orthodenticle homeobox 2)
- PAPPA2 (pappalysin 2)
- PBRM1 (polybromo 1)
- PCDH8 (protocadherin 8)
- PDCD10 (programmed cell death 10)
- PDE4B (phosphodiesterase 4B)
- PLPP3 (phospholipid phosphatase 3)
- POSTN (periostin)
- PPP1R2 (protein phosphatase 1 regulatory inhibitor subunit 2)
- PRRX1 (paired related homeobox 1)
- RAB38 (RAB38, member RAS oncogene family)
- RAD23B (RAD23 homolog B, nucleotide excision repair protein)
- RAPGEF2 (Rap guanine nucleotide exchange factor 2)
- RASEF (RAS and EF-hand domain containing)
- RB1CC1 (RB1 inducible coiled-coil 1)
- RHPN2 (rhophilin Rho GTPase binding protein 2)
- RPUSD4 (RNA pseudouridine synthase D4)
- SH3BP4 (SH3 domain binding protein 4)
- SHOC2 (SHOC2 leucine rich repeat scaffold protein)
- SIKE1 (suppressor of IKBKE 1)
- SIX4 (SIX homeobox 4)
- SLC22A13 (solute carrier family 22 member 13)
- SLC25A42 (solute carrier family 25 member 42)
- SLC39A13 (solute carrier family 39 member 13)
- SMC2 (structural maintenance of chromosomes 2)
- SNTB2 (syntrophin beta 2)
- SP1 (Sp1 transcription factor)
- SPRED1 (sprouty related EVH1 domain containing 1)
- SPX (spexin hormone)
- TARS1 (threonyl-tRNA synthetase 1)
- TDRD6 (tudor domain containing 6)
- TENT5A (terminal nucleotidyltransferase 5A)
- TMEFF2 (transmembrane protein with EGF like and two follistatin like domains 2)
- TMEM236 (transmembrane protein 236)
- TMEM38B (transmembrane protein 38B)
- TMEM50B (transmembrane protein 50B)
- TNFSF11 (TNF superfamily member 11)
- USP25 (ubiquitin specific peptidase 25)
- VCF1 (VCP nuclear cofactor family member 1)
- VEGFA (vascular endothelial growth factor A)
- XRCC4 (X-ray repair cross complementing 4)

Predicted targets, score 90 to 100 (39):
- BAZ2B (bromodomain adjacent to zinc finger domain 2B)
- CADM2 (cell adhesion molecule 2)
- CAPS2 (calcyphosine 2)
- CEP70 (centrosomal protein 70)
- COQ3 (coenzyme Q3, methyltransferase)
- CPEB4 (cytoplasmic polyadenylation element binding protein 4)
- CREB5 (cAMP responsive element binding protein 5)
- DLG3 (discs large MAGUK scaffold protein 3)
- DNAL1 (dynein axonemal light chain 1)
- DOCK9 (dedicator of cytokinesis 9)
- EFCAB7 (EF-hand calcium binding domain 7)
- ELAVL4 (ELAV like RNA binding protein 4)
- GLCE (glucuronic acid epimerase)
- GSK3B (glycogen synthase kinase 3 beta)
- KAT6A (lysine acetyltransferase 6A)
- KLHL5 (kelch like family member 5)
- LPCAT2 (lysophosphatidylcholine acyltransferase 2)
- MED27 (mediator complex subunit 27)
- MRPL42 (mitochondrial ribosomal protein L42)
- NFAT5 (nuclear factor of activated T cells 5)
- NPPC (natriuretic peptide C)
- PABPC5 (poly(A) binding protein cytoplasmic 5)
- PPP6R1 (protein phosphatase 6 regulatory subunit 1)
- PRDM11 (PR/SET domain 11)
- RC3H2 (ring finger and CCCH-type domains 2)
- RERE (arginine-glutamic acid dipeptide repeats)
- SGPP1 (sphingosine-1-phosphate phosphatase 1)
- ST8SIA4 (ST8 alpha-N-acetyl-neuraminide alpha-2,8-sialyltransferase 4)
- SYNPR (synaptoporin)
- TBX5 (T-box transcription factor 5)
- TEX14 (testis expressed 14, intercellular bridge forming factor)
- TMEM108 (transmembrane protein 108)
- TMEM33 (transmembrane protein 33)
- TSNAX (translin associated factor X)
- UGGT2 (UDP-glucose glycoprotein glucosyltransferase 2)
- VGLL3 (vestigial like family member 3)
- WDR82 (WD repeat domain 82)
- ZER1 (zyg-11 related cell cycle regulator)
- ZZZ3 (zinc finger ZZ-type containing 3)

Transcript models since retired from RefSeq, score 80 or more (253):
XM_014110751 XM_005629350 XM_005620893 XM_005638783 XM_005640040 XM_536590 XM_005624740 XM_005622059 XM_014119517 XM_014119396 XM_014110344 XM_014122331 XM_005638775 XM_005624991 XM_843366 XM_014121300 XM_014122762 XM_005616180 XM_014119400 XM_005632442 XM_005632448 XM_014119227 XM_014119612 XM_862810 XM_014109790
XM_005632445 XM_014119693 XM_005634442 XM_005635512 XM_005636270 XM_005615822 XM_005629353 XM_014109725 XM_014119393 XM_005632439 XM_005629807 XM_014110757 XM_014118460 XM_014119394 XM_014119519 XM_014111856 XM_014116040 XM_005616182 XM_014119694 XM_534229 XM_005621939 XM_014107396 XM_005632441 XM_005618070 XM_005626107
XM_014110615 XM_005624741 XM_005623066 XM_005638780 XM_014110756 XM_005624320 XM_014117234 XM_014117238 XM_005624737 XM_014119397 XM_005629550 XM_005623067 XM_014111561 XM_014106314 XM_014110702 XM_014119228 XM_005619841 XM_014106315 XM_014110696 XM_005638785 XM_535503 XM_014110759 XM_005634439 XM_005638541 XM_005624738
XM_005637973 XM_014110700 XM_005615922 XM_014111409 XM_846088 XM_014119515 XM_014106309 XM_014109528 XM_536491 XM_014119889 XM_005623627 XM_005638669 XM_005622125 XM_014109406 XM_014106311 XM_014108421 XM_014116334 XM_005638474 XM_014110699 XM_014111629 XM_005624202 XM_005629385 XM_014117240 XM_535270 XM_005632449
XM_005638773 XM_005633413 XM_014110695 XM_014119697 XM_014113910 XM_005639918 XM_005629164 XM_014119048 XM_014108583 XM_005620767 XM_014106875 XM_547389 XM_014111710 XM_014109789 XM_005621938 XM_014110749 XM_014107323 XM_014115484 XM_014121303 XM_014117237 XM_014115920 XM_014108045 XM_014119210 XM_014122768 XM_014106301
XM_014119049 XM_005634437 XM_005632453 XM_014117236 XM_014119616 XM_014110752 XM_014119047 XM_005623718 XM_014115918 XM_014119617 XM_014106832 XM_536288 XM_005625638 XM_014117235 XM_005641102 XM_005634440 XM_014112488 XM_014121868 XM_014112835 XM_005623314 XM_014106312 XM_014113911 XM_845071 XM_014115922 XM_014110697
XM_014119796 XM_014119495 XM_537186 XM_014122761 XM_014106310 XM_014106307 XM_014122330 XM_005632450 XM_003435528 XM_005637368 XM_014110604 XM_014122332 XM_005641507 XM_845216 XM_014106306 XM_543883 XM_014121869 XM_005640038 XM_861280 XM_014115917 XM_014110701 XM_005629163 XM_005640216 XM_014110754 XM_014113704
XM_536035 XM_014107360 XM_014106304 XM_005627425 XM_014122434 XM_014117888 XM_005631308 XM_005615928 XM_014106308 XM_014119494 XM_014108866 XM_014108050 XM_014119046 XM_014115834 XM_014110753 XM_005640037 XM_005638323 XM_005635511 XM_005639913 XM_014110758 XM_014119496 XM_005618628 XM_005632440 XM_543764 XM_847581
XM_014118122 XM_856322 XM_005636771 XM_005620768 XM_014112194 XM_005638782 XM_014106303 XM_014111857 XM_005638870 XM_851678 XM_014119516 XM_014119395 XM_014119696 XM_005639312 XM_005629352 XM_005632452 XM_005629808 XM_014106302 XM_005640209 XM_005619320 XM_014117901 XM_005617469 XM_014117890 XM_014110755 XM_014110698
XM_014110081 XM_531828 XM_014106725 XM_014109791 XM_014116042 XM_005623475 XM_014121867 XM_844168 XM_005629387 XM_014109405 XM_542644 XM_005624735 XM_014110679 XM_014122763 XM_005627424 XM_003435139 XM_014109378 XM_005615923 XM_014115919 XM_005624742 XM_014110694 XM_005626529 XM_005621940 XM_014113082 XM_003433553
XM_005616183 XM_014106305 XM_851357

microRNA: cfa-miR-410
